Organism: Homo sapiens
Source: Harmonizome dataset DisGeNET Gene-Disease Associations
Set type: disease
Association: gene-disease associations curated from genetic association studies
Measurement: genetic association by data aggregation from genome-wide association and other genetic association studies

Genes (20):
- TBP (TATA-box binding protein)
- TAF1 (TATA-box binding protein associated factor 1)
- PRKRA (protein activator of interferon induced protein kinase EIF2AK2)
- PNKD (PNKD metallo-beta-lactamase domain containing)
- ATM (ATM serine/threonine kinase)
- ANO3 (anoctamin 3)
- ASS1 (argininosuccinate synthase 1)
- CIZ1 (CDKN1A interacting zinc finger protein 1)
- CFTR (CF transmembrane conductance regulator)
- GRM5 (glutamate metabotropic receptor 5)
- GCH1 (GTP cyclohydrolase 1)
- TUBB4A (tubulin beta 4A class IVa)
- TH (tyrosine hydroxylase)
- THAP1 (THAP domain containing 1)
- GNAL (G protein subunit alpha L)
- TOR1A (torsin family 1 member A)
- SYNE3 (spectrin repeat containing nuclear envelope family member 3)
- SLC6A3 (solute carrier family 6 member 3)
- NIF3L1 (NGG1 interacting factor 3 like 1)
- HPCA (hippocalcin)

Gene list: Early Onset Torsion Dystonia
Link: https://www.disgenet.org/browser/0/1/0/C3888090
